# B3GNT7

Organism: Homo sapiens
Source: Harmonizome dataset Pathway Commons Protein-Protein Interactions
Set type: interacting protein
Association: protein-protein associations from low-throughput or high-throughput protein-protein interaction data
Measurement: association by data aggregation

UDP-GlcNAc:betaGal beta-1,3-N-acetylglucosaminyltransferase 7.  (NCBI Entrez Gene Database, 93010)

Genes (25):
PRELP, MUC16, LUM, FMOD, MUC6, MUC5AC, MUC4, MUC7, MUC21, MUC12, MUC17, MUCL1, OMD, ACAN, KERA, MUC20, MUC19, MUC15, MUC13, MUC2, MUC3A, MUC1, MUC5B, MUC3B, OGN

Link: http://www.ncbi.nlm.nih.gov/gene/93010
